Organism: Rattus norvegicus
Source: Rat Genome Database disease ontology annotations
Evidence codes: ISO sequence orthology

Genes annotated directly (13):
- Cd209d (CD209d molecule): ISO from CTD PMID:15838506; ISO from ClinVar PMID:25741868 | severity, ISO PMID:16274635 | susceptibility, ISO from OMIM
- Cxcr2 (C-X-C motif chemokine receptor 2): treatment, ISO PMID:30098206
- F2 (coagulation factor II, thrombin): ISO PMID:22138554
- Fcgr2a (Fc gamma receptor 2A): severity, ISO PMID:26240159
- Gc (vitamin D binding protein): ISO PMID:19845402
- Ido1 (indoleamine 2,3-dioxygenase 1): treatment, ISO PMID:31821895
- Ifnl1 (interferon, lambda 1): ameliorates, ISO PMID:28238051
- Il1rl1 (interleukin 1 receptor-like 1): treatment, ISO PMID:30098206
- Il33 (interleukin 33): severity, ISO PMID:30098206
- Mapk8 (mitogen-activated protein kinase 8): ISO PMID:28188818
- Mir146a (microRNA 146a): ISO PMID:26941580
- Mir21 (microRNA 21): ISO PMID:26941580
- Stat2 (signal transducer and activator of transcription 2): susceptibility, ISO PMID:21075352; ISO PMID:21379341

Further genes annotated to more specific terms (8):
Plce1, Slc6a4, Cd1d1, Mill2, Osbp, Il21, Tap2, Clec5a

Disease: dengue disease
A viral infectious disease that results in infection, has material basis in Dengue virus (Orthoflavivirus denguei), which are transmitted by Aedes mosquito bite. The infection has symptom fever, has symptom severe headache, has symptom severe pain behind the eyes, has symptom joint pain, has symptom muscle and bone pain, has symptom rash, and has symptom mild bleeding.
Identifier: DOID:12205
Synonyms: Break Bone Fever; Breakbone Fever; Classical Dengue; Classical Dengue Fever; classic dengue; dengue
Parent terms: is a Flavivirus Infections; is a Viral Hemorrhagic Fevers; is a Arbovirus Infections
Child terms with annotated genes: dengue hemorrhagic fever (11)
